# response to metal ion

Organism: Xenopus laevis
Source: Gene Ontology annotations
Aspect: biological process
Evidence codes: IEA electronic annotation

Any process that results in a change in state or activity of a cell or an organism (in terms of movement, secretion, enzyme production, gene expression, etc.) as a result of a metal ion stimulus.

Genes annotated directly (1):
- cuta.L (cutA divalent cation tolerance homolog L homeolog): acts upstream of or within, IEA

Further genes annotated to more specific terms (23):
cpne3.S, rasa4.S, hvcn1.L, cpne1.L, crip1.L, rasal1.L, grin2c.L, hvcn1.S, slc25a24.S, crip1.S, grin2b.L, cpne3.L, grin2a.L, grin2b.S, grin2a.S, sumo1.L, grin1.L, rasa4.L, pdcd6.L, cpne2.S, cpne1.S, loxl2.L, slc25a24.L

Identifier: GO:0010038
Synonyms: response to metal
Parent terms: is a response to chemical
Child terms with annotated genes: response to zinc ion (10); response to cadmium ion (1); response to copper ion (1); response to calcium ion (11); cellular response to metal ion (12)
